Organism: Homo sapiens
Source: Gene Ontology annotations
Aspect: molecular function
Evidence codes: IDA direct assay; IEA electronic annotation

Genes annotated directly (3):
- ATP10A (ATPase phospholipid transporting 10A (putative)): enables, IDA PMID:30530492; IEA
- ATP10B (ATPase phospholipid transporting 10B (putative)): enables, IDA PMID:32172343; IEA
- ATP10D (ATPase phospholipid transporting 10D (putative)): enables, IDA PMID:30530492; IEA

Complexes and other annotated entities (3):
- ATP10D (ATPase phospholipid transporting 10D (putative)): enables, IDA PMID:30530492; IEA
- ATP10A (ATPase phospholipid transporting 10A (putative)): enables, IDA PMID:30530492; IEA
- ATP10B (ATPase phospholipid transporting 10B (putative)): enables, IDA PMID:32172343; IEA

GO term: glycosylceramide flippase activity
Catalysis of the movement of glycosylceramide from the exoplasmic to the cytosolic leaflet of a membrane, using energy from the hydrolysis of ATP. Glycosylceramides are ceramides containing a functional group derived from a sugar.
Identifier: GO:0140351
Synonyms: glycoceramide flippase activity; glycosylceramide flippase activity (exoplasmic to cytosolic leaflet)
Parent terms: is a sphingolipid intramembrane carrier activity; is a flippase activity
